# cyclic purine nucleotide metabolic process

Organism: Gallus gallus
Source: Gene Ontology annotations
Aspect: biological process
Evidence codes: IEA electronic annotation

The chemical reactions and pathways involving a cyclic nucleotide, a nucleotide in which the phosphate group is in diester linkage to two positions on the sugar residue and the base is a purine.

Genes annotated directly (1):
- AMPD2 (adenosine monophosphate deaminase 2): involved in, IEA

Further genes annotated to more specific terms (22):
- ADCY2 (adenylate cyclase 2)
- ADCY8 (adenylate cyclase 8)
- EPHA2 (EPH receptor A2)
- ADCY7 (adenylate cyclase 7)
- ADCY9 (adenylate cyclase 9)
- LOC107055115
- GUCY1B3 (guanylate cyclase 1 soluble subunit beta)
- PDE9A (phosphodiesterase 9A)
- NPPC (natriuretic peptide C)
- ADCY1 (adenylate cyclase 1)
- NPR2 (natriuretic peptide receptor 2)
- GUCY1B4 (guanylate cyclase 1, soluble, beta 4)
- ADCY5 (adenylate cyclase 5)
- A0A8V0Z941
- GUCY1A2 (guanylate cyclase 1 soluble subunit alpha 2)
- LOC431640 (natriuretic peptide receptor A/guanylate cyclase A-like)
- NPPA (natriuretic peptide A)
- ADCY6 (adenylate cyclase 6)
- GUCY1A3 (guanylate cyclase 1 soluble subunit alpha)
- ADCY3 (adenylate cyclase 3)
- GUCY2C (guanylate cyclase 2C)
- GUCY2D (guanylate cyclase 2D, retinal)

Identifier: GO:0052652
Synonyms: cyclic purine nucleotide metabolism
Parent terms: is a purine nucleotide metabolic process; is a cyclic nucleotide metabolic process
Child terms with annotated genes: cAMP metabolic process (9); cGMP metabolic process (13)
